Disease: Iron Metabolism Disorders
Species: Homo sapiens
Database: Comparative Toxicogenomics Database
Identifier: MESH:D019189

Marker or mechanism genes (5):
- MON1A (MON1 vesicular trafficking associated A): PMID 17632513
- FTL (ferritin light chain): PMID 16822677
- CP (ceruloplasmin): PMID 16988052
- HMOX1 (heme oxygenase 1): PMID 9884342
- TFRC (transferrin receptor): PMID 17163184, 17254562
